microRNA set: response to cycloheximide (GO:0046898)
Species: Rattus norvegicus
Database: miEAA, GO Annotations indirect mature

microRNAs (1):
rno-miR-98-5p
